Organism: Homo sapiens
Source: Harmonizome dataset HMDB Metabolites of Enzymes
Set type: metabolite
Association: protein-metabolite associations by manual literature curation
Measurement: association by literature curation

Genes (34):
APOA1 APOA4 APOA5 APOB APOC3 APOE CD36 CEL CES1 CETP CPT1A CPT1B CPT2 DGAT1 DGAT2 LIPA LIPC LIPE LIPF LIPG LPL MGLL MOGAT1 MOGAT2 MOGAT3
MTTP P4HB PLB1 PNLIP PNLIPRP1 PNLIPRP2 PNPLA3 PNPLA4 SLC27A1

Gene list: TG(16:1(9Z)/16:0/24:1(15Z))
Link: http://www.hmdb.ca/metabolites/HMDB48463
